Organism: Homo sapiens
Source: DSigDB
Evidence: text mining of abstracts

Genes named with it (8):
- CYLD (CYLD lysine 63 deubiquitinase): PMID 23735062, 23966820, 23062714, 23335113, 24091155
- CSH1 (chorionic somatomammotropin hormone 1): PMID 24265953, 20973240, 21429682, 23746414, 21596081, 23849332
- SUMF2 (sulfatase modifying factor 2): PMID 22071910, 23182241, 20158605, 21393206, 23943391, 24114414
- SERPINF2 (serpin family F member 2): PMID 23326727, 22980511, 23277175, 20129803, 24708843
- KSR1 (kinase suppressor of ras 1): PMID 21146332, 22076760, 23315478, 22647593, 24003184, 21880098
- NHS (NHS actin remodeling regulator): PMID 23959704, 23107243, 22855879, 23794077, 25021701, 24499256
- TNF (tumor necrosis factor): PMID 21772791, 21700071, 20056776, 20056776, 20189776, 24388027
- AMBP (alpha-1-microglobulin/bikunin precursor): PMID 21696732, 21398297, 22574301, 20501451, 20682565, 21029317

Compound: Co-amoxiclav
